Organism: Homo sapiens
Source: GenCC gene-disease validity submissions

Genes (1):
- ADAMTS13 (ADAM metallopeptidase with thrombospondin type 1 motif 13): definitive (autosomal recessive, ClinGen) PMID:11586351 PMID:12393505; strong (autosomal recessive, Genomics England PanelApp); strong (autosomal recessive, Labcorp Genetics (formerly Invitae)) PMID:11586351 PMID:11686108; supportive (autosomal recessive, Orphanet) PMID:25587650; 1 more

Disease: congenital thrombotic thrombocytopenic purpura
Identifier: MONDO:0010122
